Transcription factor: FOXD4L3 (forkhead box D4 like 3)
Species: Homo sapiens
Database: ChEA3 tissue library, cervix
Content: genes co-expressed with the factor in samples of this tissue

Co-expressed genes (300):
DACT2, CT45A1, RP1-13D10.3, RBP4, RPSAP27, LBP, RPL7AP71, RP11-183G22.1, CTD-2315A10.1, MAOB, FOXD4L1, GAPDHP74, CTC-457E21.5, PPIAP31, RP11-589F5.4, RP5-860F19.8, RP11-115A15.2, KRT8P36, ASS1P6, EEF1GP1, RP11-158N24.1, GRAMD4, BCRP3, AC104534.3, RP1-13D10.2,
EIF3CL, RPL7AP8, CALCR, GLRXP3, FGG, EEF1A1P32, AP000350.10, KRT8P48, PRG4, HNRNPA1P44, LDHAP7, KRT8P31, MRPL40P1, KRT18P64, RPL7AP4, CTD-2325A15.3, KRT18P23, UBE2SP1, FOXD4, KRT18P40, TUBBP2, KRT18P22, FGB, RPL37P2, AC097713.5,
RPL37P15, FGL1, ACTA1, KRT18P38, KRT18P65, GAPDHP67, RP4-595K12.1, CTD-2054N24.1, CTA-268H5.9, KRT18P10, MTND1P22, RPSAP45, CTD-2545G14.7, RPSAP63, GAPDHP40, KRT18P11, CYP2C18, INHA, RP11-173A6.2, KRT8P14, KRT8P45, ATP5F1AP2, MTCO1P42, KRT18P28, RP11-104G3.7,
RP11-372E1.1, RPSAP2, RP11-393N4.2, AC087650.1, ASCC2, RPL23AP60, ALPP, LDHAP3, AHRR, RP11-692N5.2, HNRNPA1P41, RP11-494M8.1, FOXD4L4, HNRNPA1P55, KRT18P8, RPL13AP23, TBPL2, PQBP1, RPSAP53, RP5-1097F14.1, KRT18P41, NPM1P32, RP11-84O12.2, RPL22P18, GPX1P2,
RP11-778J16.2, NPM1P51, HNRNPA1P28, PPIAP33, GCSHP2, AP000354.2, RP11-815N9.2, CCT5P2, SLC25A5P1, RP11-234B24.6, RP11-468N14.11, KRT8P49, SUCLA2P1, RP11-34P1.2, RP11-710M11.1, GMDS, C20orf141, PTP4A1P1, RP4-725G10.3, KRT18P25, HNRNPA1P69, MTND6P22, KRT18P13, RP11-64C12.9, CT45A5,
SPATA31F1, RP11-382M14.1, AC005017.2, HNRNPA1P12, PPIAP14, KRT18P47, HNRNPA1P60, HNRNPA1P56, RP11-133N21.7, RPSAP3, GAPDHP64, FGA, KRT8P20, VAX2, ASS1P9, RP11-219G10.1, GAPDHP28, SULT4A1, HNRNPA1P39, RP11-42D20.1, RPS4XP15, KRT8P32, RP4-545C24.5, EIF4A1P9, EEF1A1P33,
MORF4L2, CATSPER3, YBX1P6, CTD-2228K2.1, RPSAP29, TUBB8P6, KRT8P35, STIP1P3, UQCRFS1P1, PA2G4P3, NPM1P42, AIMP2, HNRNPA1P58, AKR1B1P2, HNRNPA1P42, PPP1R14BP3, RPL14P5, RPSAP32, HNRNPA1P64, OR11H7, RPL5P3, HNRNPA1P31, SCCPDH, HNRNPCL4, HNRNPA1P27,
LINC00265-3P, RP11-293I14.2, BRIX1, RP5-1106E3.1, DRC1, RP11-307P22.1, CTC-232H10.1, MPZ, UNC93B5, PTGS1, NPM1P6, RPL7AP7, RPS26P54, MAGEA1, EEF1A1P12, KB-1683C8.1, RPS10-NUDT3, HNRNPA1P67, IMP4, KRT18P1, CDK7P1, CTB-147C22.3, RPS15AP38, RP11-439L8.2, KRT8P8,
RP11-270C12.3, ATF4P4, CHST13, HSP90AA6P, INO80B-WBP1, RP11-793I11.1, NADK, KRT18P32, KRI1, RP11-278L15.6, HSPA8P7, PA2G4P2, RP11-200A13.2, RPSAP62, MYO5BP2, HNRNPA1P20, EEF1A1P14, CICP1, RPL4P1, EEF1A1P22, NPM1P8, RPL12P34, KNOP1P5, RPSAP11, NOP58,
CETP, HNRNPA1P23, RPS20P25, FBN2, UQCRHP3, EEF1A1P10, RP11-216N21.1, ATP1B3, PSAT1P1, RP11-471B18.1, HSPB1P1, RP11-231C14.4, RPL7P59, MAP2K6, STS, KRT18P16, PTDSS2, RPSAP49, AC083899.3, RP11-549A6.1, GAPDHP66, RPSAP54, PPIAP19, RP11-669B18.1, AC007679.1,
KRT18P42, EEF1A1P2, SP5, CTD-2158P22.4, GLCCI1, KRT18P21, MESD, EIF4A1P5, RPL7AP14, RPL21P75, NEUROG2, HPDL, ASS1P7, RPL27AP5, KRT18P24, NPM1P24, HNRNPA1P38, RPL36AP29, LINC00265-2P, EIF4A2P3, RP11-42O15.2, GPX1P1, PFN1P1, AC021016.7, IFITM3,
RP4-535B20.2, RPSAP7, RP5-878I13.1, HNRNPA1P53, MED10, KRT18P19, ENTREP1, RP11-301G19.2, PRAME, EIF4A1P4, SNRPEP2, FAM156B, AC110615.1, KRT8P1, NME1-NME2, GAPDHP69, STEAP4, RP11-632C17__A.1, GAPDHP58, HNRNPA1P47, HGH1, KRT18P52, NFYC, GPS2P1, SLC25A6P2
